Relations of Homo sapiens KRTAP23-1 in curated interaction databases, through Pathway Commons

KRTAP23-1 interacts with ACTMAP (IntAct/BioGRID) [PMID 32296183]; BHLHE40 (IntAct/BioGRID) [PMID 25416956]; CAMK2A (IntAct/BioGRID) [PMID 32296183]; HOXA1 (IntAct/BioGRID) [PMID 32296183]; RBPMS (IntAct/BioGRID) [PMID 25416956]; SPMIP9 (IntAct/BioGRID) [PMID 32296183]; TNS2 (IntAct/BioGRID) [PMID 25814554]; YPEL3 (BioGRID) [PMID 32296183].